# Glycine encephalopathy

Organism: Homo sapiens
Source: Enrichr library Rare Diseases GeneRIF ARCHS4 Predictions
Set type: genes associated with a disease
Resource: https://www.ncbi.nlm.nih.gov/gene/about-generif

Genes (200):
PRKAR1B, NRXN1, SEPTIN5, MAST1, CLIP3, GDI1, NYAP1, CPLX1, NPTXR, OLFM1, B3GAT1, MAPK8IP2, MAP2, HPCA, APBA2, GNAO1, SRCIN1, KCNA1, RBFOX1, TMEM59L, NSG2, FAM163B, AGAP2, BRSK1, KIAA0513,
CDK5R1, TMOD2, KCNQ2, CA11, SULT4A1, SLC6A17, DLGAP1, TUBB4A, PNMA8B, SYN1, DIRAS1, CABP1, CAMK2B, MAP1A, PDZD4, SNCB, NAP1L2, CAMK2N1, VAMP2, STX1B, SYT1, GABRG2, DOCK3, FBXL16, APBB1,
STMN3, NGEF, JPH3, LGI3, SCN2A, NMNAT2, HCN2, GALNT17, CTNND2, CEND1, KIF1A, GABRA4, SCAMP5, HPCAL4, PNMA2, CADM2, FAM131B, ZNF365, ARNT2, ATP2B2, GABBR2, STXBP1, PSD, YWHAH, IDS,
PACSIN1, DLG4, SYP, SPTBN4, CALM3, SCN3B, PNMA8A, ASPNAT, GABRD, KCNJ4, CLSTN3, JPH4, CAMK2A, GABRA1, PTPN5, UNC13A, MAPRE3, SLC1A2, PPFIA3, SLC6A1, FAIM2, PHYHIP, PCDHGC5, ADAM22, RP5-1187M17.10,
KNDC1, GRIN1, SV2B, RUNDC3A, SCN2B, DIRAS2, ATP2B3, IQSEC3, ENC1, MAPT, NCDN, KIF1B, PRRT2, CACNG7, ADGRB2, RAPGEF4, APBA1, DNM1, ADAM11, SLC6A7, MTURN, CADM3, SLC12A5, TPPP, PREPL,
ADGRL1, EPB41L1, MGAT5B, GRIN2A, LYNX1, ATP1B2, KCNT1, ADCY1, SNAP25, SNPH, KCNC1, CDK5R2, CHD5, TMEM151B, KCNA2, CPLX2, SLC22A17, CASKIN1, SLC8A2, ATP9A, RPH3A, SYNGR1, RASGRF1, NAPB, VSNL1,
SNAP91, SYT11, RAB3A, CHN1, DNAJC6, BSN, B4GAT1, DLG2, BRSK2, NRXN2, PIANP, ENO2, NDRG4, PPP2R2C, GABBR1, PHF24, SLC17A7, GPRC5B, SYNPR, RTN3, DCLK1, ANK2, NCS1, PEX5L, SV2A,
MAPK8IP1, APLP1, LMTK3, SEPTIN3, AK5, KIF5A, HAPLN4, ATCAY, SYN2, CAMKV, TMEM130, KCNJ9, RIMS3, LONRF2, KIF3C, ATP1A3, CCK, KCNC2, YWHAG, CHRM1, SHC3, KCNS1, RAB6B, CALM1, UNC5A
